Disease: neurodevelopmental disorder with speech delay and behavioral abnormalities
Species: Xenopus tropicalis
Database: Alliance of Genome Resources disease annotations
Description: An autosomal dominant intellectual developmental disorder characterized by delayed motor, speech, and/or cognitive development beginning in infancy or early childhood and behavioral abnormalities that has material basis in heterozygous mutation in the UBR5 gene on chromosome 8q22.
Identifier: DOID:0070710
Synonyms: NEDSBH
Parent terms: is a autosomal dominant intellectual developmental disorder
Evidence codes: IEA electronic annotation

Associated genes (1):
- ubr5 (ubiquitin protein ligase E3 component n-recognin 5): implicated via orthology, IEA based on UBR5 (Hsa)
